GO term: arginine decarboxylase activity
Species: Rattus norvegicus
Database: Gene Ontology annotations
Description: Catalysis of the reaction: L-arginine + H+ = agmatine + CO2.
Identifier: GO:0008792
Parent terms: is a carboxy-lyase activity
Aspect: molecular function
Evidence codes: ISO sequence orthology

Shown not to apply (1):
- Azin2 (antizyme inhibitor 2): enables, ISO
